platelet-derived growth factor receptor binding
Homo sapiens, miEAA, miRPathDB GO Molecular function mature

microRNAs (17):
hsa-miR-29c-3p hsa-miR-17-3p hsa-miR-200c-3p hsa-miR-29b-3p hsa-miR-29a-3p hsa-miR-140-5p hsa-miR-718 hsa-miR-221-3p hsa-let-7a-5p hsa-miR-152-3p hsa-miR-205-5p hsa-miR-628-5p hsa-miR-34a-5p hsa-miR-199a-5p hsa-miR-34c-5p hsa-miR-299-3p hsa-miR-429
